spermatogenesis (GO:0007283)
Drosophila melanogaster, FlyEnrichr library GO Biological Process 2018

Set type: genes annotated to a Gene Ontology biological process

Genes (140):
- achi (achintya)
- ACXA (Adenylyl cyclase X A)
- ACXB (Adenylyl cyclase X B)
- ACXC (Adenylyl cyclase X C)
- alien (alien)
- ALiX (ALG-2 interacting protein X)
- aly (always early)
- aPKC (atypical protein kinase C)
- Arf6 (ADP ribosylation factor 6)
- asun (asunder)
- Baldspot (baldspot)
- bam (bag of marbles)
- bb8 (big bubble 8)
- bel (belle)
- bgcn (benign gonial cell neoplasm)
- bol (boule)
- Brca2 (BRCA2, DNA repair associated)
- Brr2 (Brr2 U5 snRNP complex subunit)
- can (cannonball)
- chico (chico)
- comr (cookie monster)
- CSN1b (COP9 signalosome subunit 1b)
- CSN3 (COP9 signalosome subunit 3)
- CSN4 (COP9 signalosome subunit 4)
- CSN5 (COP9 signalosome subunit 5)
- CSN6 (COP9 signalosome subunit 6)
- CSN7 (COP9 signalosome subunit 7)
- ctp (cut up)
- Ctr1C (Copper transporter 1C)
- Cul2 (Cullin 2)
- Cul3 (Cullin 3)
- DCTN5-p25 (Dynactin 5, p25 subunit)
- Ddx1 (Dead-box-1)
- Diap1 (Death-associated inhibitor of apoptosis 1)
- Dic61B (Dynein intermediate chain at 61B)
- dila (dilatory)
- dj (don juan)
- dmrt11E (doublesex-Mab related 11E)
- DnaJ-60 (DnaJ-like-60)
- Egfr (Epidermal growth factor receptor)
- eIF4E3 (eukaryotic translation initiation factor 4E3)
- eIF4G2 (eukaryotic translation initiation factor 4G2)
- ERR (estrogen-related receptor)
- exu (exuperantia)
- eya (eyes absent)
- fbl (fumble)
- fwd (four wheel drive)
- fzo (fuzzy onions)
- Grip84 (Gamma-tubulin ring protein 84)
- Hip14 (Huntingtin-interacting protein 14)
- hmw (hemingway)
- Hrb27C (Heterogeneous nuclear ribonucleoprotein at 27C)
- Hsp60C (Heat shock protein 60C)
- HtrA2 (HTRA2-related serine protease)
- hts (hu li tai shao)
- hyd (hyperplastic discs)
- ifc (infertile crescent)
- Imp (IGF-II mRNA-binding protein)
- InR (Insulin-like receptor)
- Inx2 (Innexin 2)
- Iswi (Imitation SWI)
- jar (jaguar)
- Kap-alpha1 (karyopherin alpha1)
- kmg (kumgang)
- Lam (Lamin)
- Lar (Leukocyte-antigen-related-like)
- Lasp (lasp)
- lds (lodestar)
- Lis-1 (Lissencephaly-1)
- mad2 (mad2)
- mael (maelstrom)
- mei-P26 (meiotic P26)
- Mer (Merlin)
- Mi-2 (Mi-2)
- mia (meiosis I arrest)
- mil (milkah)
- mip40 (Myb-interacting protein 40)
- Mps1 (Monopolar spindle 1)
- ms(3)76Ba (male sterile (3) 76Ba)
- Mst36Fa (Male-specific transcript 36Fa)
- Mst36Fb (Male-specific transcript 36Fb)
- Mst84Da (Male-specific RNA 84Da)
- Mst84Db (Male-specific RNA 84Db)
- Mst84Dc (Male-specific RNA 84Dc)
- Mst84Dd (Male-specific RNA 84Dd)
- Mst87F (Male-specific RNA 87F)
- Mst89B (Mst89B)
- Mgtor (Megator)
- mtsh (mitoshell)
- nht (no hitter)
- nanos (nanos)
- Nup154 (Nucleoporin 154kD)
- orb2 (orb2)
- pAbp (poly(A) binding protein)
- PAPLA1 (Phosphatidic Acid Phospholipase A1)
- park (parkin)
- pcm (pacman)
- Pdk1 (Phosphoinositide-dependent kinase 1)
- Pex16 (Peroxin 16)
- piwi (P-element induced wimpy testis)
- Pkd2 (Polycystic kidney disease 2)
- polo (polo)
- Prp8 (pre-mRNA processing factor 8)
- Psi (P-element somatic inhibitor)
- RacGAP84C (Rac GTPase activating protein at 84C)
- Rae1 (Rae1)
- Raf (Raf oncogene)
- Rcd-1r (Rcd-1 related)
- Rcd7 (Reduction in Cnn dots 7)
- sa (spermatocyte arrest)
- scra (scraps)
- Sf3a1 (Splicing factor 3a subunit 1)
- Sf3b5 (Splicing factor 3b subunit 5)
- sfl (sulfateless)
- slmo (slowmo)
- SmB (Small ribonucleoprotein particle protein SmB)
- snRNP-U1-70K (small ribonucleoprotein particle U1 subunit 70K)
- so (sine oculis)
- spag4 (sperm-associated antigen 4)
- ste24b (ste24b prenyl protease type I)
- ste24c (ste24c prenyl protease type I)
- Syx5 (Syntaxin 5)
- Tasp1 (Taspase 1)
- tbrd-1 (testis-specifically expressed bromodomain containing protein-1)
- tbrd-2 (testis-specifically expressed bromodomain containing protein-2)
- topi (matotopetli)
- tra2 (transformer 2)
- Trl (Trithorax-like)
- Trs20 (TRAPP subunit 20)
- TTLL3B (Tubulin tyrosine ligase-like 3B)
- Tudor-SN (Tudor staphylococcal nuclease)
- twe (twine)
- U2A (U2A)
- unc (uncoordinated)
- uri (unconventional prefoldin RPB5 interactor)
- vis (vismay)
- wnd (wallenda)
- wuho (wuho)
- Yip1d1 (Yip1 domain-containing 1)
- zpg (zero population growth)
